Gene list: Allergen V5/Tpx-1-related, conserved site
Species: Homo sapiens
Database: Harmonizome dataset InterPro Predicted Protein Domain Annotations
Link: https://www.ebi.ac.uk/interpro/entry/IPR018244
Set type: protein domain
Association: protein-protein domain associations by sequence similarity to domain signatures
Measurement: association by computational motif search

Genes (10):
- GLIPR1 (GLI pathogenesis related 1)
- CRISP2 (cysteine rich secretory protein 2)
- PI15 (peptidase inhibitor 15)
- CRISP1 (cysteine rich secretory protein 1)
- CRISPLD1 (cysteine rich secretory protein LCCL domain containing 1)
- CRISPLD2 (cysteine rich secretory protein LCCL domain containing 2)
- GLIPR1L1 (GLIPR1 like 1)
- CRISP3 (cysteine rich secretory protein 3)
- PI16 (peptidase inhibitor 16)
- GLIPR2 (GLI pathogenesis related 2)
